# SETDB1 (SET domain bifurcated histone lysine methyltransferase 1)

Organism: Homo sapiens
Source: ChEA3 tissue library, other lower GI
Content: genes co-expressed with the factor in samples of this tissue

Co-expressed genes (300):
SETD5, HNRNPC, SF3B3, NSD1, HSP90AB1, HSPA8, ACACA, YEATS2, KDM3B, NUP98, XRCC5, CELF1, DHX9, KANSL3, HECTD4, TP53BP1, CKAP5, CHD8, ADNP, ADAR, SETD2, ZNF740, ZBTB40, KDM1A, NSD2,
ADGRA3, SCAF8, RABGAP1, NUP205, SPG11, ASXL1, WASH5P, TSC1, KDM5B, WDR33, CNOT1, KIDINS220, ZNF532, STARD9, PAN2, ECPAS, UBR5, ANKRD17, ELP1, CMTR1, PARP6, NR2C2, USP24, HUWE1, AHNAK,
RBM5, RPL4, RAF1, ARID1B, ZNF445, MDN1, BPTF, KANSL1, EIF4G3, GTF2I, MSH6, EP300, COPB2, RTTN, CTNNB1, INTS3, ASH1L, POGZ, PRKDC, PRPF8, TTC17, NOTCH2, DYRK1A, SECISBP2, ACIN1,
HERC1, MACROH2A1, BLTP2, WDR11, TCF20, YLPM1, FRAS1, MAPK1, LRBA, SIN3A, SMARCA2, MGA, PRR14L, NCOA1, NNT, SZT2, NFX1, DHX8, TPR, MTOR, TRIP12, ATXN1L, DDX42, ANAPC1, DOCK1,
RAB11FIP1P1, TP53BP2, DCAF1, GTF2IP4, SGPL1, CLASP2, KMT2A, CLASP1, PRPF3, HECTD1, ALMS1, TNPO3, CRKL, CDK13, BLTP1, LIG3, IST1, TET2, ROBO2, COL4A5, GPRASP1, WDR27, STAT2, MRPS27, USP34,
RAPGEF2, HEATR5B, KMT2C, EYA3, KDM2A, UNC80, AC124312.1, MACF1, FOCAD, COPA, AMER1, SP1, ZC3H14, WDFY3, ARHGEF9, MED13L, CTNND1, CEP192, ICE1, NUP160, BLOC1S5-TXNDC5, JAK1, STARD7, HYDIN2, PPP4R1,
MAP3K4, LAMB1, BIRC6, DST, DOCK9, CHD2, ARHGAP21, SPEN, KPNB1, NONO, IPO9, MTMR4, UBE3C, POLR1A, BMPR1A, CHD4, DDB1, HTT, GPBP1L1, ARID2, EEF1A1, SACK1A, MYCBP2, RBM12, ZXDC,
NBPF10, RALGAPA1, POGK, STK36, COPG2, HERC2P2, HIF1AN, AC109631.1, PHC1, IPO5, KHNYN, ADGRL2, ZBTB5, EPG5, CLTC, VPS13D, CDH11, NEK9, FLRT2, DDX47, PLCG1, RP11-281O15.2, ZBTB39, MRTFB, RFWD3,
LRP6, RAB3GAP1, PSMD10P1, PHB1P2, VPS13B, SNRNP200, TMEM14EP, UNC13B, RBM33, SYNE1, RP11-329J18.4, CBX5, CYFIP1, KAT6A, ZSCAN30, PTK2, OR13E1P, TIGD1, VPS8, CPLANE1, SNX1, AFDN, SEC24C, LRPPRC, ZC3H11A,
SMARCD1, NUP188, RP11-572P18.1, ZFYVE9, STAG1, CACNA1D, DDX18P5, USP22, HNRNPR, DOP1A, SEC31A, THADA, ZNF609, RCOR1, MAPK14, TIMELESS, UTRN, NF1, EIF4B, FAM86MP, PHF3, RP11-5N19.3, KANK1, RP11-631M6.3, HERC2,
MAP2K4, RP11-351O1.4, REPS1, CAND1, HNRNPA1P29, TSC22D1, RELCH, SETX, DNAJC13, IKBKB, ZC3H11D, DIP2B, ZNF792, RP11-274J7.3, ZNF638, KIF1B, CTDSP2, ALS2, OGT, GART, ARID1A, DICER1, KDM3A, ZNF436, SLC2A3P4,
ANKRD10, DENND5A, CASC3, POLA1, RP11-508N12.3, FBXO38, ZNF767P, TAS2R3, ARHGEF12, RP11-403I13.10, PARD3, PCF11, PCM1, TAS2R30, DDX23, CUL4A, KNTC1, CPSF7, FNTA, MYO9A, RP11-539G18.1, EXOC2, ARHGEF7, ZBED6, ARFGEF1
